Gene list: EPI-1616-1 (ABL1)
Species: Homo sapiens
Database: Harmonizome dataset NURSA Protein Complexes
Set type: protein complex
Association: protein-protein complex associations by identification of protein in complex recovered using IP-MS
Measurement: protein complex by immuno-precipitation followed by mass spectrometry

Genes (30):
TUBB6, HSP90AB1, RPL7, XXYLT1, H4C1, HS3ST3A1, CCT2, TUBB, HSPA8, RTF2, HSPA6, TRIP13, PCBP2, TUBB4B, TUBB7P, ACTG2, RUVBL2, EEF1A2, TUBA3E, HSPB1, HSPA5, DDB1, HSPA1B, TUBB2A, PFAS,
H2AC7, HSP90AA1, VIM, RAB5C, PCBP1
